# woc (without children) (part 2 of 2)

Organism: Drosophila melanogaster
Source: GTRD 18.06
Method: at least one ChIP-seq meta-cluster of the factor in the promoter, -1000 to +100 bp from the transcription start site

Bound genes, continued:
Fdx1, Fdx2, Fem-1, Fen1, fend, FER, Fer1HCH, Fer2LCH, Fib, Fibp, Fie, FIG4, Fign, Fis1, Fit1, Fkbp14, fl(2)d, flfl, fliI, Flo2, flr, Fmo-2, fmt, fng, Fntb,
foi, fok, for, foxo, Fpgs1, Fpps, fra, fray, frc, frj, frtz, fru, fs(1)h, fs(1)K10, fs(2)ltoPP43, fsd, fu, FucTB, Fur1, Fur2, fw, fws, fy, fzr, g,
G9a, GAA1, Gabat, Galk, galla-1, Galphao, Galphaq, Galphas, Galt, gammaCOP, gammaTub23C, gammaTub37C, GAPcenA, Gapdh2, Gart, garz, GatA, GatC, gb, Gbp1, Gbs-70E, Gbs-76A, GC1, GCC185, gce,
gcl, Gclm, Gcn5, GCS1, GCS2beta, Gdap2, Gdi, geminin, Gen, Gfat2, gfzf, Ggamma1, ghi, GIIIspla2, Girdin, gish, Gk1, gkt, GlcT, Gle1, glec, Glg1, GlnRS, glo, Glo1,
Glt, GluProRS, Glyp, GlyRS, Glys, GM130, Gmap, Gmd, Gmer, GMF, Gmppa, Gmppb, GNBP1, GNBP2, GNBP3, Gnpat, goe, Golgin245, Gorab, Gos28, Got2, Gp150, Gp210, Gp93, Gpat4,
GPHR, Gprk1, Gprk2, Gr97a, Graf, GramD1B, grau, Grip, Grip71, Grip84, GrlHz, grnd, gro, grp, Grp170, grsm, Grx3, Grx5, Gs1l, Gs2, GstD1, GstE13, GstO1, GstT4, GstZ2,
Gtpx, gudu, gukh, gus, gw, gwl, Gyc76C, Gyf, gzl, H, Hacd1, Hacl, Had2, Hap40, HBS1, Hcf, Hcs, HDAC3, HDAC4, hdm, He, heca, Hel25E, Hel89B, Hem,
HemK2, hemo, hep, heph, her, HERC2, Herc4, Herp, Hers, Hex-A, Hexo1, Hexo2, hfw, Hibch, hid, Hil, HINT1, HIPP1, His2Av, His3.3B, His4r, HisT, Hmbs, Hmg-2, HmgZ,
Hmt-1, Hmt4-20, Hmu, Hnf4, hng1, HnRNP-K, hob, hoe1, hog, homer, hop, how, HP1b, HP4, HP5, Hpf1, Hph, hppy, HPS1, Hr96, Hrb27C, Hrb87F, Hrb98DE, Hrd3, hrg,
hrm, Hs2st, Hs6st, Hsc70-3, Hsc70-4, Hsc70-5, Hsepi, Hsp110, Hsp22, Hsp26, Hsp27, Hsp60A, Hsp67Bc, Hsp68, Hsp83, HSPC300, htk, HtrA2, hts, Hus1-like, HUWE1, Hydr1, hyx, hzg, Ice1,
Icmt, idc, Ide, Idgf6, Idh3a, Idh3b, Idh3g, Idi, Ids, ifc, Ifrd1, IFT43, IKKbeta, IKKepsilon, IleRS, imd, Iml1, Imp, ImpE3, inaE, inc, indra, Indy, Ing5, Ino80,
insv, IntS10, IntS2, IntS3, IntS4, IntS6, IntS9, Invadolysin, Inx7, Ip259, IP3K2, Ip6k, Ipk2, iPLA2-VIA, Ir60b, Ir60e, Ir94h, Irbp18, Irc, Ire1, Irp-1A, IscU, Isha, Iswi, ITP,
jagn, janA, janB, jar, Jheh1, jigr1, JIL-1, jing, JMJD6, JMJD7, Jon65Ai, Josd, Jra, jtb, JTBR, Jupiter, jvl, Jwa, Kah, Kal1, Kank, Kap-alpha3, Kap3, Karl, Karybeta3,
Kat60, kat80, Kaz, kcc, Kdm3, Kdm4B, kdn, Kdsr, Keap1, kel, kibra, Kif3C, kipf, kis, klar, KLHL18, Klp10A, Klp31E, Klp67A, Kmn2, knk, Kots, Kpc1, Kpc2, Kr-h2,
kraken, Krn, KrT95D, krz, ksh, Kua, kud, Kyat, kz, l(1)G0020, l(1)G0196, l(1)G0320, l(2)05287, l(2)09851, l(2)37Cb, l(2)37Cd, l(2)gd1, l(2)k01209, l(2)k09848, l(2)k09913, l(2)k10201, l(3)04053, l(3)05822, l(3)07882, l(3)72Dn,
l(3)73Ah, l(3)76BDm, l(3)87Df, l(3)L1231, l(3)neo38, l(3)psg2, L2HGDH, La, Lam, lama, Lamp1, Lamtor3, Lamtor5, Lap1, Lar, larp, Larp4B, Larp7, Las, LBR, Ldh, lds, lectin-22C, Letm1, LeuRS-m,
levy, lft, lgs, Lhr, lic, lig, lili, lin, lin-52, Lint-O, Lip4, Liprin-alpha, Liprin-beta, Liprin-gamma, Lipt1, Lipt2, Lis-1, Lk6, Lkb1, lmgA, lmgB, Lmpt, lncRNA:bxd, lncRNA:CR30055, lncRNA:CR31044,
lncRNA:CR31840, lncRNA:CR32027, lncRNA:CR32368, lncRNA:CR32582, lncRNA:CR32636, lncRNA:CR32660, lncRNA:CR32773, lncRNA:CR34335, lncRNA:CR42646, lncRNA:CR42657, lncRNA:CR42746, lncRNA:CR42794, lncRNA:CR42862, lncRNA:CR43130, lncRNA:CR43148, lncRNA:CR43238, lncRNA:CR43242, lncRNA:CR43256, lncRNA:CR43287, lncRNA:CR43301, lncRNA:CR43399, lncRNA:CR43493, lncRNA:CR43626, lncRNA:CR43644, lncRNA:CR43650,
lncRNA:CR43685, lncRNA:CR43686, lncRNA:CR43704, lncRNA:CR43716, lncRNA:CR43751, lncRNA:CR43765, lncRNA:CR43883, lncRNA:CR43928, lncRNA:CR43940, lncRNA:CR43963, lncRNA:CR43995, lncRNA:CR44091, lncRNA:CR44103, lncRNA:CR44127, lncRNA:CR44129, lncRNA:CR44149, lncRNA:CR44265, lncRNA:CR44276, lncRNA:CR44294, lncRNA:CR44339, lncRNA:CR44392, lncRNA:CR44440, lncRNA:CR44441, lncRNA:CR44498, lncRNA:CR44507,
lncRNA:CR44517, lncRNA:CR44518, lncRNA:CR44526, lncRNA:CR44547, lncRNA:CR44587, lncRNA:CR44589, lncRNA:CR44619, lncRNA:CR44620, lncRNA:CR44634, lncRNA:CR44712, lncRNA:CR44720, lncRNA:CR44727, lncRNA:CR44728, lncRNA:CR44759, lncRNA:CR44762, lncRNA:CR44763, lncRNA:CR44775, lncRNA:CR44776, lncRNA:CR44809, lncRNA:CR44826, lncRNA:CR44867, lncRNA:CR45018, lncRNA:CR45181, lncRNA:CR45187, lncRNA:CR45196,
lncRNA:CR45212, lncRNA:CR45221, lncRNA:CR45251, lncRNA:CR45280, lncRNA:CR45355, lncRNA:CR45363, lncRNA:CR45372, lncRNA:CR45375, lncRNA:CR45422, lncRNA:CR45444, lncRNA:CR45465, lncRNA:CR45478, lncRNA:CR45531, lncRNA:CR45539, lncRNA:CR45568, lncRNA:CR45593, lncRNA:CR45595, lncRNA:CR45632, lncRNA:CR45637, lncRNA:CR45638, lncRNA:CR45639, lncRNA:CR45643, lncRNA:CR45650, lncRNA:CR45668, lncRNA:CR45755,
lncRNA:CR45793, lncRNA:CR45820, lncRNA:CR45906, lncRNA:CR45937, lncRNA:CR45962, lncRNA:CR45973, lncRNA:CR46006, lncRNA:CR46015, lncRNA:CR46036, lncRNA:CR46061, lncRNA:CR46090, lncRNA:CR46119, lncRNA:CR46257, lncRNA:CR46268, lncRNA:Hsromega, lncRNA:marge, Lnk, loh, loj, lok, lolal, Lon, lost, Lpin, Lpt,
lqfR, Lrch, Lrp4, LRR, Lrr47, Lsd-1, LSm1, Lsm12a, LSm3, LSm7, lt, lwr, M1BP, M6, M7BP, mAcon1, Mad, Maf1, mago, MagR, magu, mahj, mal, Mal-A5, mam,
MAN1, Map205, Map60, MAPk-Ak2, Mapmodulin, Marf1, mars, mask, Mau2, Max, mbc, MBD-like, MBD-R2, mbl, mbm, Mbs, mbt, Mcad, Mccc1, Mccc2, Mcm2, Mctp, MCTS1, MCU, Mdh1,
mdlc, mdu, mdy, me31B, Mec2, MED1, MED11, MED16, MED19, MED21, MED23, MED25, MED26, MED27, MED31, MED4, MED7, Mef2, Megf8, mei-217, mei-218, mei-41, mei-9, mei-P22, Meics,
meigo, Mekk1, Meltrin, Men-b, Mer, MESK2, MESR3, MESR6, MetRS, Mettl2, Mettl5, mfrn, MFS10, MFS14, MFS15, MFS16, MFS17, MFS18, Mgat1, mgl, Mgstl, Mgtor, mh, Mhcl, mi,
mib1, mib2, Mic26-27, Mical, MICAL-like, MICU3, milt, mip130, mir-2491, mir-2496, mir-275, mir-303, mir-305, mir-308, mir-318, mir-3643, mir-4911, mir-4942, mir-4949, mir-4956, mir-8, mir-9380, mir-9388, mir-966, mir-980,
mir-982, mir-994, mir-995, Miro, Mis12, Mitf, Mitofilin, mkg-p, Mkk4, Mkp, Mkrn1, Mks1, mld, mle, mlt, Mms19, Mnat9, mnb, mnd, MnM, Mnt, Mob2, Moca-cyp, Mocs1, Mocs2A,
Mocs2B, mod, mod(mdg4), Moe, Mon1, Mondo, moody, mop, mor, Mov10, Mpc1, Mppe, mRF1, MRG15, MrgBP, mri, mrj, Mrm2, mrn, MRP, mRpL10, mRpL11, mRpL13, mRpL16, mRpL17,
mRpL19, mRpL20, mRpL21, mRpL23, mRpL24, mRpL3, mRpL32, mRpL34, mRpL35, mRpL37, mRpL39, mRpL4, mRpL41, mRpL42, mRpL43, mRpL44, mRpL47, mRpL50, mRpL54, mRpL9, mRpS10, mRpS18A, mRpS18B, mRpS2, mRpS21,
mRpS22, mRpS23, mRpS24, mRpS25, mRpS26, mRpS29, mRpS30, mRpS31, mRpS6, mRpS7, mrva, ms(3)K81, msb1l, MSBP, Msh6, msi, msk, msl-1, msn, Msp300, msps, Mst85C, MTA1-like, Mtap, Mtch,
mtd, mTerf3, mTerf5, mtgo, mth, mthl1, mthl15, mthl2, mthl3, mthl5, Mtl, mtm, mTor, Mtpbeta, mtsh, mtSSB, mu2, mud, Mulk, Mur2B, mus201, mus312, muskelin, mute, Muted,
Mvb12, Mvd, Mvk, mxc, mxt, Myb, myo, Myo10A, Myo31DF, Myo61F, MYPT-75D, mys, Mys45A, Naa30A, Naa35, Naa60, nac, Nacalpha, nAChRalpha7, Nadk1a, Nadk2, Nadsyn, Nagk, Naglu, Nak,
nan, nanos, Nap1, Naprt, NAT1, Naus, Naxd, Naxe, Nbr, NC2alpha, nclb, ncm, ND-13B, ND-15, ND-18, ND-20, ND-23, ND-24, ND-30, ND-42, ND-49, ND-51, ND-AGGG, ND-ASHI, ND-B14.5A,
ND-B16.6, ND-B17, ND-B17.2, ND-B8, ND-MLRQ, ND-MNLL, ND-MWFE, ND-SGDH, Ndae1, Ndf, Ndfip, NdufA3, NdufV3, neb, nebu, nej, Nek2, NELF-B, Nemp, nemy, Nepl19, Nepl20, Nepl3, Nepl8, nero,
nes, nesd, net, neur, Nf-YA, Nf-YC, Nf1, NFAT, Nhe3, NHP2, NimB3, NimC3, NimC4, Nin, ninaG, NiPp1, Nipped-A, Nipped-B, Nipsnap, nito, NK7.1, nkd, Nle, nmd, Nmd3,
Nmda1, nmdyn-D6, Nmnat, nmo, Nnf1a, Nnf1b, Nnp-1, NO66, Noa36, Noc1, Noc2, Noc3, noi, Non1, Non3, nonA, nonA-l, nonC, nop5, Nop56, Nopp140, Not1, Not10, Npc2a, Npc2h,
Nplp1, Nprl3, Nrg, nrv1, Ns2, Ns4, NSD, Nse4, Nsf2, nsl1, nSMase, Nsun2, Nt5a, Nt5c, ntc, Ntf-2, Ntf-2r, NtR, Nuak, Nubp2, Nubpl, NUCB1, nuf, Nuf2, Nufip,
numb, Nup107, Nup133, Nup153, Nup160, Nup214, Nup35, Nup358, Nup37, Nup43, Nup44A, Nup58, Nup93-2, Nup98-96, Nurf-38, Nxf3, Nxt1, oaf, Oatp30B, Obp99a, obst-A, Odj, Oga, Ogdh, Ogg1,
ohgt, omd, opm, or, Or88a, Orai, orb, orb2, Orc2, Orc5, Orct2, org-1, orion, ORMDL, osa, Oseg1, osi, osp, OstDelta, Ote, out, ova, Oxp, oxt, p115,
p120ctn, p24-1, p38a, p38b, P58IPK, P5CDh1, P5cr, P5cr-2, pad, Paf-AHalpha, Paics, Paip1, Pak, Pak3, Pal1, PAN3, papi, PAPLA1, Papss, par-6, Parp1, pasha, pasi1, path, Patr-1,
Patronin, Patsas, pav, Pax, pbl, Pbp95, Pc, PCB, pch2, pcm, Pcmt, PCNA, PCNA2, Pde11, Pde8, pdgy, Pdhb, Pdp, Pdrg1, pds5, Pdss2, peb, Pect, PEK, pelo,
pen-2, peng, Pep, Peritrophin-A, pes, Pex1, Pex10, Pex11ab, Pex11c, Pex12, Pex13, Pex14, Pex16, Pex3, Pex6, Pfas, Pfdn1, Pfdn2, Pfdn4, Pfdn6, Pfrx, Pgam5, Pgant1, Pgant3, Pgant35A,
Pgant6, PGAP1, PGAP2, PGAP3, Pgi, Pgk, Pgls, Pgm1, Pgm2a, PGRP-LB, PGS1, ph-d, ph-p, Phax, Phf5a, Phf7, PhKgamma, pho, phr, phr6-4, phu, Phyhd1, PI31, Pi3K21B, Pi3K59F,
Pi3K68D, pic, PICK1, pico, pie, Piezo, PIG-A, PIG-B, PIG-C, PIG-F, PIG-K, PIG-L, PIG-M, PIG-N, PIG-Q, PIG-U, PIG-V, PIG-Z, pigeon, pigs, Pih1D1, pim, Pino, pins, PIP4K,
Pis, Pisd, pit, pita, Pits, Pitslre, piwi, pix, Pka-R2, PKD, Pkn, Plap, Plc21C, Pld3, PlexA, PlexB, pll, Plod, Plp, PMCA, Pmm2, pn, Pngl, Pnn, PNPase,
pns, pnut, PNUTS, pod1, PolA1, PolD2, POLDIP2, PolE4, PolG2, PolH, polo, PolQ, Polr1B, Polr1D, Polr1F, Polr2A, Polr2B, Polr2C, Polr2F, Polr2H, Polr2I, Polr2J, Polr3B, Polr3E, Polr3F,
Polr3G, Polr3H, Polr3K, PolrMT, PolZ2, Pomp, pont, Pop1, Pop4, por, POSH, Poxm, Poxn, Pp1alpha-96A, Pp2A-29B, Pp2B-14D, Pp2C1, Pp4-19C, Ppat-Dpck, Ppcdc, Ppcs, PpD3, ppk29, ppk5, PPO3,
Ppox, PPP1R15, pps, Ppt1, pr, prage, Prat, pre-mod(mdg4)-AB, pre-mod(mdg4)-AD, pre-mod(mdg4)-AE, pre-mod(mdg4)-B, pre-mod(mdg4)-C, pre-mod(mdg4)-E, pre-mod(mdg4)-G, pre-mod(mdg4)-H, pre-mod(mdg4)-I, pre-mod(mdg4)-J, pre-mod(mdg4)-K, pre-mod(mdg4)-L, pre-mod(mdg4)-P, pre-mod(mdg4)-T, pre-mod(mdg4)-U, pre-mod(mdg4)-V, pre-mod(mdg4)-W, pre-mod(mdg4)-X,
pre-mod(mdg4)-Y, pre-mod(mdg4)-Z, Prestin, primo-1, PRL-1, prod, ProRS-m, Prosalpha3, Prosalpha4, Prosalpha7, Prosbeta1, Prosbeta2, Prosbeta5, Prp18, Prp19, Prp31, Prp39, Prp5, Prp6, Prps, Prtl99C, prtp, Prx4, Prx6a, Psa,
Psf1, Psi, psidin, Psn, ptc, Pten, pths, Ptip, PTP-ER, Ptp52F, Ptp61F, Ptp69D, Ptp99A, Ptpa, Ptpmeg, Ptpmeg2, PTPMT1, pug, pum, puml, Pvf1, Pvr, px, Pxn, pyd,
pyd3, PyK, Pym, Pyroxd1, pyx, pzg, qkr54B, qkr58E-3, qless, qm, Qsox1, qtc, r, r2d2, Rab1, Rab11, Rab14, Rab18, Rab21, Rab26, Rab3-GAP, Rab30, Rab35, Rab39, Rab3GAP1,
Rab4, Rab40, Rab5, Rab7, Rabex-5, RabGGTa, RabGGTb, RabX1, Rad23, rad50, Rad51D, Rad60, Rad9, RagA-B, Rai1, Ranbp16, RanBPM, RanGAP, Rap1, Rap2l, RapGAP1, ras, Ras85D, RasGAP1, raskol,
Rassf, RASSF8, Rat1, rau, Ravus, rb, Rb97D, Rbcn-3A, Rbcn-3B, Rbf2, Rbp1, Rbp1-like, Rbpn-5, Rbsn-5, Rcc1, Rcd4, rdgA, rdgB, rdgBbeta, rdgC, Rdh1, rdog, rdx, Reck, RecQ4,
RecQ5, red, ReepA, ReepB, Ref1, REG, Reg-5, Regnase-1, regucalcin, Rel, Remo, rempA, Reph, Reps, rept, REPTOR-BP, retm, RfC38, Rfk, rg, Rga, Rgl, rgn, Rheb, rhi,
Rho1, RhoBTB, RhoGAP15B, RhoGAP16F, RhoGAP18B, RhoGAP19D, RhoGAP68F, RhoGAP71E, RhoGAP93B, RhoGDI, RhoGEF4, RhoU, Ric, RIC-3, ric8a, Rich, rictor, Rift, Rint1, RIOK1, RIOK2, Rip11, Rlb1, RluA-1, Rme-8,
RN-tre, RNASEK, RNaseX25, RNaseZ, Rnb, Rnf11, RNF220, rngo, rno, Rnp4F, RnrL, RnrS, robo1, Rok, Root, row, RPA1, Rpe, rpk, RpL10, RpL10Ab, RpL11, RpL13, RpL13A, RpL15,
RpL21, RpL23, RpL23A, RpL24, RpL24-like, RpL26, RpL27A, RpL29, RpL3, RpL31, RpL32, RpL34a, RpL34b, RpL35, RpL35A, RpL36A, RpL37-1, RpL38, RpL39, RpL4, RpL40, RpL5, RpL7A, RpL8, RpLP0-like,
RpLP2, Rpn1, Rpn10, Rpn11, Rpn2, Rpn6, Rpn7, Rpn8, Rpp14a, Rpp20, Rpp25, RpS10b, RpS15Aa, RpS16, RpS18, RpS19a, RpS19b, RpS2, RpS20, RpS21, RpS23, RpS25, RpS26, RpS27, RpS27A,
RpS28b, RpS29, RpS30, RpS3A, RpS4, RpS5a, RpS6, RpS7, RpS8, Rpt2, Rpt3, Rpt6, Rrp1, Rrp40, Rrp42, Rrp45, Rrp47, Rrp6, Rs1, Rsbp15, Rsf1, rswl, Rtc1, RtcB, Rtel1,
Rtf1, RtGEF, Rtnl1, Rtnl2, rtv, rumi, rump, rut, rux, S, S1P, S6kII, S6KL, Sac1, Saf-B, Saf6, SAK, Sam-S, SamDC, Samuel, Sap30, Sar1, Sarm, Sas-4, sau,
Saysd1, sba, Sbat, sbb, Sbds, sbm, sbr, Sc2, Scamp, scaRNA:MeU1b-A234, scaRNA:MeU5-C46, scaRNA:MeU5-G38, scat, SCCRO4, sced, scf, Scgbeta, schlank, Sclp, Scm, scny, ScpX, scra, scramb2, Scsalpha1,
ScsbetaA, scu, SdhA, sdk, sds22, sdt, sea, Sec13, Sec16, Sec23, Sec24CD, Sec3, Sec5, Sec6, Sec61alpha, Sec61beta, Sec61gamma, Sec8, Secp43, sei, Seipin, SelT, Sem1, Sema1a, Sema2a,
Sema5c, Septin5, SERCA, Serinc, SerRS, SerT, sesB, Sesn, Set, Set1, Setd3, SF1, SF2, Sf3a1, Sf3a2, Sf3b1, Sf3b3, Sf3b6, sfl, Sfmbt, Sfxn1-3, Sfxn2, Sgf11, Sgf29, sgg,
sgl, sgll, Sgsh, SH3PX1, shams, Shark, Shc, shep, shf, shg, shn, shop, Shrm, shtd, sicily, sick, side-VII, SIDL, sima, Sin1, Sin3A, sip2, sip3, Sirt1, Sirt2,
Sirt4, Sirt6, Sk2, skd, Ski6, SkpA, sky, sl, Slbp, Slc25A46a, Slc45-1, SLC5A11, slgA, Slh, Slik, slim, Slip1, SLIRP1, SLIRP2, sll, Slmap, slo, sloth1, sloth2, slow,
slv, slx1, sm, SMC1, SMC2, SMC3, SMC5, SMC6, SmD1, SmD2, SmE, smg, Smg5, smid, Smn, SMSr, Smyd3, Smyd4-1, Smyd5, SmydA-8, sn, snama, Snap24, Snap29, Snapin,
sncRNA:641, sncRNA:649, sncRNA:CR43603, snf, SNF4Agamma, Snm1, sno, Snoo, snoRNA:229, snoRNA:gcl-a, snoRNA:Me18S-A1576, snoRNA:Me18S-A425, snoRNA:Me18S-A469, snoRNA:Me18S-C1096, snoRNA:Me18S-C1968, snoRNA:Me18S-C419, snoRNA:Me18S-G1620, snoRNA:Me18S-U1356a, snoRNA:Me28S-A1666a, snoRNA:Me28S-A3407a, snoRNA:Me28S-A774a, snoRNA:Me28S-A774b, snoRNA:Me28S-A982a, snoRNA:Me28S-G2173, snoRNA:Me28S-G3081a,
snoRNA:Me28S-G3255a, snoRNA:Me28S-U2134b, snoRNA:Or-aca2, snoRNA:Or-aca5, snoRNA:Or-CD8, snoRNA:Psi18S-1086, snoRNA:Psi18S-1275, snoRNA:Psi18S-1295, snoRNA:Psi18S-1347a, snoRNA:Psi18S-920, snoRNA:Psi28S-2444, snoRNA:Psi28S-2562, snoRNA:Psi28S-2626, snoRNA:Psi28S-2648, snoRNA:Psi28S-2949, snoRNA:Psi28S-3308, snoRNA:U14:30Ea, sNPF, Snr1, Snrk, snRNP-U1-C, SNRPG, snsl, Snup, Snx21,
Snx27, so, Socs16D, Sod1, Sod2, Sodh2, sofe, sol, solo, Son, sordd1, soti, sotv, Sou, sowah, Sox14, SoYb, Sp212, spartin, spas, Spase22-23, Spc25, Spec2, spel1, spen,
Spf30, Spf45, Spg7, spi, spict, spidey, spin, Spn, spn-A, spn-B, spn-E, spn-F, Spn27A, Spn88Ea, Spn88Eb, spoon, Spred, spri, sprt, Sps1, Spt3, Spt5, Spt6, Sptr, Sptz,
Spx, spz, sqh, Sqor, squ, sra, Src42A, Src64B, Srg3, Srlp, srp, Srp14, Srp19, Srp54, Srp54k, Srp68, Srrm1, srw, Sry-alpha, Sry-beta, Sry-delta, Ssb-c31a, Sse, ssh, Ssl1,
ssp2, SsRbeta, Ssrp, sstn, Ssu72, ssx, St2, Stam, step, stet, stg, stil, Sting, stl, Stlk, stmA, strat, Strip, Stt3A, Stt3B, STUB1, sturkopf, stwl, stx, sty,
Su(dx), su(f), Su(H), su(Hw), Su(P), su(r), su(sable), Su(var)2-HP2, Su(var)205, Su(var)3-7, su(w[a]), Su(z)12, subdued, Sugb, Sumo, sut1, SuUR, Suv3, Svil, svr, sw, swa, SWIP, Swip-1, Swt1,
sxc, Syb, Synd, Syp, Sys1, Syt12, Syt14, Syx16, Syx17, Syx18, Syx1A, Syx4, Syx6, t-cup, tacc, Taf11, Taf13, TAF1B, TAF1C-like, Taf2, Taf3, Taf4, Taf5, Taf7, Taf8,
Tak1, Taldo, tamo, Tango10, Tango11, Tango14, Tango2, Tango4, Tango5, Tango6, tank, tant, Tap42, tapas, Tapdelta, Task7, Tasp1, tay, Tbc1d22, TBC1D23, Tbcd, Tbce, TBPH, Tcs1, Tcs4,
Tcs5, Tdrd3, tefu, temp, Ten-a, Ten-m, Tep2, Tep3, Tes, Tfb1, Tfb5, TfIIA-L, TfIIS, Tgi, TH1, THADA, THG, tHMG1, tHMG2, ThrRS, Tif-IA, Tim10, Tim17b, Tim23, Tim8,
Tim9a, tin, Tina-1, tinc, tko, Tl, Tlk, TM9SF3, Tmem18, Tmem214, Tmem43, Tmem63, Tmep, Tmf, Tmtc3, Tmtc4, Tmx3, Tnks, Tnpo, Tnpo-SR, Tob, toc, tok, Tollo, Tom20,
Tom7, Tomosyn, Top1, Torsin, TP53INP, Tpc1, Tpi, TppII, Tpt, tra2, Traf4, Traf6, TRAM, Trap1, trc, Treh, trem, Tret1-1, Trf4-1, trio, trk, Trm1, Trm7-32, Trm7-34, Trmt6,
Trmt61, tRNA:Ala-AGC-2-8, tRNA:Asp-GTC-1-4, tRNA:Gln-TTG-2-1, tRNA:Glu-CTC-3-1, tRNA:His-GTG-1-4, tRNA:His-GTG-2-1Psi, tRNA:Leu-TAA-2-1, tRNA:Met-CAT-1-1, tRNA:Pro-CGG-2-3, tRNA:Trp-CCA-2-2, tRNA:Trp-CCA-2-4, tRNA:Trp-CCA-2-6, tRNA:Tyr-GTA-1-7, tRNA:Tyr-GTA-1-8, tRNA:Val-TAC-1-1, Trp1, Trpgamma, TrpRS, TrpRS-m, trr, Trs20, Trs33, Trx2, Try29F,
Tsf2, TSG101, Tsp39D, Tsp3A, Tsp42Ed, Tsp42Ee, Tsp42Eg, Tspo, tsr, tsu, Ttc19, Ttd14, tth, ttk, TTLL12, TTLL4A, TTLL5, ttm50, tty, tub, tud, Tudor-SN, tum, tun, Tusp,
TwdlU, tweek, twf, twin, twr, tws, Txl, TyrRS, U2af50, U4-U6-60K, Uba1, Uba2, Uba3, Ubc6, Ubc7, UbcE2H, UbcE2M, Ube3a, Ube4B, Ubi-p63E, Ubqn, Ubr1, Uck, Ucp4A, udt,
Ufc1, Ufd4, Ufm1, Ufsp1, Ugalt, Uggt, Ugt302E1, Ugt302K1, Ugt316A1, Ugt50B3, Uhg1, Uhg2, Uhg4, Uhg8, Ulp1, unc, unc-13, unc-5, Unc-76, Unc50, uncNacbeta, und, unk, uno, Unr,
upd3, Upf1, Upf3, upSET, UQCR-11, UQCR-14, UQCR-6.4, uri, Urod, usp, Usp10, Usp12-46, Usp14, Usp15-31, Usp16-45, Usp2, Usp20-33, Usp30, Usp39, Usp47, Usp5, Usp7, Usp8, Utx, Uvrag,
Vajk1, ValRS, Vamp7, vap, Vap33, vari, vas, Vav, velo, ver, vers, Vha100-2, Vha13, Vha16-1, Vha26, Vha68-1, Vha68-2, VhaM9.7-b, VhaPPA1-1, VhaSFD, viaf, vig2, vimar, Vinc, vir,
vir-1, vkg, vlc, Vlet, vls, Vml, vnc, Vps11, Vps13D, Vps15, Vps16A, Vps2, Vps24, Vps26, Vps33B, Vps35, Vps36, Vps39, Vps4, Vps45, Vps50, Vps52, Vps8, vri, vsg,
Vsp37A, vtd, wac, wake, wal, wap, wapl, WASp, wcy, wda, wdb, wde, Wdfy2, wdn, Wdr33, Wdr37, Wdr59, Wdr92, wech, wfs1, wgn, whd, wkd, wmd, wnd,
WRNexo, wts, X11L, x16, Xbp1, Xe7, xit, XNP, Xpc, Xpd, XRCC1, yata, yem, Yeti, yin, yip2, yki, Ykt6, YL-1, YME1L, Ype, yrt, Ythdf, yuri, z,
Z600, ZAP3, Zcchc7, Zdhhc8, zf30C, Zfrp8, Zif, Zip102B, Zip99C, Zn72D, ZnT49B, ZnT63C, ZnT77C, ZnT86D, zormin, zpg, Zw, Zyx
